Organism: Homo sapiens
Source: ChEA3 tissue library, adipose
Content: genes co-expressed with the factor in samples of this tissue

Co-expressed genes (300):
CSNK1G1, RP11-27I1.4, RIOX1, ORAI3, FAM187A, SVIL2P, TMEM231, KDM8, ALX3, EXO5, SORD2P, H2BP2, TIRAP, SYNJ2BP-COX16, FAM86HP, PRIM2, WASHC2EP, MANEAL, C6orf47, RAB3A, SMIM10L2B, AC093724.2, RAET1G, CCDC183, ZC3H10,
LRRC37A15P, RPL23AP53, SPNS1, RP11-505K9.4, STRIP1, RHOBTB2, LINC03124, MBLAC1, CNIH2, MRPS31P4, RP11-15H20.8, FUT4, ZNRF2P2, MED27, BEND3P3, PDPK1, ZNF57, SMURF2P1, OVCA2, RP11-145E5.5, PDPK2P, AC092835.2, RP11-96L14.7, WASHC2FP, PTCHD3P1,
KCNC2, H3P4, GJA9, SRP54-AS1, CCL27, FAM86FP, RPSAP41, GPR162, RPL23AP64, IQCC, CH17-478G19.2, ST3GAL1P1, RP4-614O4.11, MKRN3, CSPG4P5, FBXL22, AC005779.2, RP11-55J15.2, LINC00674, VMA12, RP11-43F13.1, H3-7, BMS1P4, SNX18P26, PARGP1,
CSPG4P10, RP11-74C1.2, ATE1OSP, TMEM191C, CDX1, CTD-2547E10.6, CSPG4P11, AC092798.2, RP11-111F5.5, RP11-467J12.4, AC023908.1, RP11-727A23.1, BMS1, RP11-231C14.6, CDIPTOSP, RP11-453E17.3, LRRC74BNL, EAF1, MIPEPP3, RP11-274B21.13, BMS1P7, CCDC192, BRD3OS, DDN, GUSBP2,
FSIP1, MISFA, RP11-104G3.2, AC007389.1, CH17-270A2.2, RFPL1, RP11-100G15.12, EMG1, RP11-407P15.1, CCDC150P1, RP11-343C2.9, PDE4DIPP4, RP11-425L10.1, RP11-458D21.5, E2F4, RP11-123K3.4, TPTE2P5, ALPP, RP11-23J9.7, MAPKBP1, SPTLC1P1, ENPP7P4, ABHD16A, PFN1P6, FKBP4,
TDH, PYY2, TANGO6, MAZ, RP11-1221G12.2, ANKRD18CP, PYY, RP11-307N16.6, RBM4B, ZFP90, ERICH6, GLUD1P3, GPR61, GLUD1P2, INHCAP, RP11-613H2.1, RP11-1223D19.1, RP11-50E11.2, PFN1P3, DUXAP8, KCNK4, RP1-37E16.12, FSTL5, TMEM191B, CDYL2,
CTD-2666L21.1, CTXN2, ALG10, YTHDF3, NOP14, RP11-795F19.5, RP3-391O22.3, RPS10P14, AC004381.8, VPS11, RP11-697N18.3, EEF1DP2, NKX6-2, XX-FW81066F1.2, HNRNPA1P7, SLC25A24P1, STPG4, ATG101, PFN1P4, DASS-23B5.1, RP11-404P21.9, UBE2Q2P6, ANKFN1, RP11-403F21.4, PARG,
RP3-454G6.2, GNRHR, HSPA14, RP11-885B4.2, GPR79P, CTD-2313N18.7, RP11-1280N14.3, LY6D, RP11-6B6.3, RAB40AL, RP11-343C2.7, RP11-330M2.4, KCNJ4, UPK1A, CEP164P1, SMIM2, RP11-12A20.4, RP11-77K12.5, CLVS2, DEFB109B, SPINK7, ADAM21, RP11-403I13.4, CHRNA5, RP3-465N24.5,
LCT, AC243587.1, HMGN2P5, H1-12P, RNY4P13, ALPI, CEACAM20, RPL13P6, OR52H2P, DPPA2P4, HCG22, MRPL35P3, CYP4A26P, UGT2B17, BMS1P22, C3orf85, RP11-382B18.5, CCDC196, GCSHP3, OR7E12P, RP11-84A14.6, CPLX3, RP11-15B24.3, PPP1R2P1, UBE2L2,
CA7, MGAT2, RP11-23J9.6, KRT18P60, CATSPERZ, GRM5, ENPP7P1, SYT16, MICE, RP11-508N22.9, FAM25A, CALML3, HSFY2, LGALS9DP, GLUD1P6, RP11-301M17.1, KRTAP5-2, RP11-433C9.3, TMEM238L, FAM182B, ARSLP1, SERTM2, AC000095.12, CYP4A27P, RP11-815J4.6,
SUV39H1, RP11-464D20.2, CCDC181, OS9, RP11-1223D19.2, RP11-403I13.9, LYPD8, SERGEF, AF001550.9, ZCCHC12, CTC-295J13.3, RP11-741G21.1, RSU1P3, RP11-182J1.14, RPS21P4, UGT2B7, PGBD4P3, SI, POLDIP2, CTD-2285G11.1, SYT13, NR2E3, SCAMP1, LA16C-60H5.7, RP11-81A22.5,
RP11-401E9.3, FBXL13, ZNF883, AGAP13P, APOA4, GAPDHS, RP11-193F5.4, CTD-2207L17.1, ZNF705A, IFITM4P, MRPL42P4, RP11-586K12.13, AP005242.1, FAM91A3P, U47924.6, RP11-303G3.6, RP11-686G8.1, SERPINA15P, AC009120.3, SLC39A12, RP11-267J23.4, CDH9, AC108938.5, RPL23AP11, ZP3RP

Transcription factor: ZNF629 (zinc finger protein 629)
